# GO0002829 negative regulation of type 2 immune response

Organism: Rattus norvegicus
Source: miEAA, miRWalk GO mature

microRNAs (1):
- rno-miR-127-3p
